organelle organization
Homo sapiens, Gene Ontology annotations

A process that is carried out at the cellular level which results in the assembly, arrangement of constituent parts, or disassembly of an organelle within a cell. An organelle is an organized structure of distinctive morphology and function. Includes the nucleus, mitochondria, plastids, vacuoles, vesicles, ribosomes and the cytoskeleton. Excludes the plasma membrane.

Identifier: GO:0006996
Synonyms: organelle organisation; single organism organelle organization
Parent terms: is a cellular component organization
Child terms with annotated genes: nucleus organization (125); mitochondrion organization (294); cytoskeleton organization (1226); endoplasmic reticulum organization (79); Golgi organization (133); peroxisome organization (35); vacuole organization (165); vesicle organization (344); P granule organization (6); lipid droplet organization (38); cilium organization (378); organelle fusion (138); organelle fission (328); organelle inheritance (12); chromosome organization (403); organelle assembly (865); phagosome maturation (26); endoplasmic reticulum-Golgi intermediate compartment organization (1); postsynaptic specialization organization (37); organelle disassembly (76)
Aspect: biological process
Further genes annotated only to more specific terms: 2922
Evidence codes: IMP mutant phenotype; TAS traceable author statement

Genes annotated directly (4):
- GORASP2 (golgi reassembly stacking protein 2): involved in, IMP PMID:21515684
- KIF3A (kinesin family member 3A): involved in, TAS PMID:1447303
- KIF4A (kinesin family member 4A): involved in, TAS PMID:7929562
- KIF5C (kinesin family member 5C): involved in, TAS PMID:9782088
